heart septum
Mus musculus, Alliance of Genome Resources curated wild-type expression

Identifier: EMAPA:35400
Parent terms: part of heart
Child terms with annotated genes: interatrial septum (51); interventricular septum (99); atrioventricular septal complex (6)
Aspect: anatomical structure

Genes expressed here (23):
- Nfatc1 (nuclear factor of activated T cells, cytoplasmic, calcineurin dependent 1): (TS17, immunohistochemistry) PMID:9515963; (TS20, immunohistochemistry) PMID:9515963
- Bmp2 (bone morphogenetic protein 2): (TS17, RNA in situ) PMID:11512673
- Ccn5 (cellular communication network factor 5): (TS20, immunohistochemistry) PMID:18481203
- Gata6 (GATA binding protein 6): (TS18, RNA in situ) PMID:10608869
- Inhba (inhibin beta-A): (TS18, RNA in situ) PMID:9707328; (TS17, RNA in situ) PMID:9707328
- Acta2 (actin alpha 2, smooth muscle, aorta): (TS23, immunohistochemistry) PMID:12629673; (TS22, immunohistochemistry) PMID:11066038; 2 more
- Popdc1 (popeye domain cAMP effector 1): (TS19, RNA in situ) PMID:10882522
- S100a1 (S100 calcium binding protein A1): (TS19, RNA in situ) PMID:11108964; (TS17, RNA in situ) PMID:11108964
- Ep300 (E1A binding protein p300): (TS27, immunohistochemistry) PMID:19272189; (TS26, immunohistochemistry) PMID:19272189
- Tbx18 (T-box18): (TS17, immunohistochemistry) PMID:21871065
- Cdh5 (cadherin 5): (TS25, RNA in situ) PMID:8555485
- Gja4 (gap junction protein, alpha 4): (TS22, immunohistochemistry) PMID:10842360
- Atp2a2 (ATPase, Ca++ transporting, cardiac muscle, slow twitch 2): (TS23, immunohistochemistry) PMID:12629673
- Kitl (kit ligand): (TS19, RNA in situ) PMID:1714375
- Hey2 (hairy/enhancer-of-split related with YRPW motif 2): (TS17, immunohistochemistry) PMID:37042466
- Flt1 (FMS-like tyrosine kinase 1): (TS25, RNA in situ) PMID:8573716
- Nkx2-5 (NK2 homeobox 5): (TS17, immunohistochemistry) PMID:21871065
- Zfp260 (zinc finger protein 260): (TS28, immunohistochemistry) PMID:16166646; (TS25, immunohistochemistry) PMID:16166646
- Shroom3 (shroom family member 3): (TS17, knock-in reporter) PMID:32511952
- Flna (filamin, alpha): (TS21, immunohistochemistry) PMID:20549728
- Ppp1r17 (protein phosphatase 1, regulatory subunit 17): (TS17, RNA in situ) PMID:36071107
- Mycn (Mycn proto-oncogene, bHLH transcription factor): (TS17, RNA in situ) PMID:27166947
- Dmd (dystrophin, muscular dystrophy): (TS17, knock-in reporter) PMID:9626497

Further genes annotated to more specific terms (125):
Adam17 Adamts6 Arf6 Ate1 Atp1a3 Bmp4 Ca2 Casp3 Ccn2 Cdhr1 Cdk13 Ckb Col13a1 Col1a1 Col1a2 Col2a1 Corin Crabp2 Crip2 Ctf1 Cxcl12 Dchs1 Ddc Dhh Dpf3
Echs1 Epha3 Ets1 Evc Evc2 Foxc1 Gadd45a Gata4 Gja1 Gja5 Gjc1 Grb10 Grk2 Gsc Gsn Gtf2ird1 H2ax Hand1 Hand2 Hcn4 Igfbp5 Irx1 Irx2 Irx3 Irx5
Isl1 Itga6 Itgb1 Kcnd2 Kcne1 Kcnk3 Kdr Klf13 Lbh Lgr4 Lrrc10 Matr3 Mid2 Mir125b-1 Mir125b-2 Mir199a-1 Mir199a-2 Mki67 Mkln1 Mtus2 Myl7 Naca Nppa Npr1 Npr3
Nrg1 Nrp1 Ntn1 Osr1 Pcna Pdgfra Pdha1 Pdha2 Pdlim7 Pdpn Pitx2 Postn Ppp2r5c Prox1 Prrx2 Rab39b Rapgef5 Rnf4 Ror1 Ror2 Sall4 Scn1b Sema3c Serpinb9b Sfrp1
Sh3bgr Slc8a1 Smad1 Smad9 Snrk Spred2 Tbx20 Tbx5 Tgfb2 Tgfb3 Tll1 Tmsb4x Tnc Tnnt2 Tnr Tpm1 Tubb3 Tubg1 Tubg2 Vcam1 Vcan Vegfa Vim Vsnl1 Wt1
